HSP90AA1 (Homo sapiens): relations recorded in curated interaction databases (part 1 of 2)

HSP90AA1 interacts with A1BG (BioGRID) [PMID 31273033]; A2M (BioGRID) [PMID 31273033]; AAR2 (BioGRID) [PMID 28515276]; AARS1 (BioGRID) [PMID 16263121]; AASS (BioGRID) [PMID 31536960]; AATK (IntAct/BioGRID) [PMID 35384245]; ABCG2 (BioGRID) [PMID 32645369]; ABL1 (BioGRID) [PMID 15937340, 16723087, 20675402, 21248063, 22939624]; ABL2 (IntAct/BioGRID) [PMID 32707033]; ACADVL (HPRD) [PMID 16212417]; ACE2 (BioGRID) [PMID 36057605]; ACP2 (BioGRID) [PMID 31536960]; ACTB (IntAct/HPRD) [PMID 15047060, 16049941, 16212417]; ACTG1 (BioGRID/HPRD) [PMID 16212417, 16263121]; ACTG2 (HPRD) [PMID 16212417]; ACTN1 (BioGRID) [PMID 16263121, 35831314]; ACTN4 (HPRD) [PMID 16212417]; ACVR1B (BioGRID) [PMID 22939624]; ACVR1C (BioGRID) [PMID 22939624]; ACVR2B (BioGRID) [PMID 22939624]; ACVRL1 (BioGRID) [PMID 21465483]; ADAMTSL4 (IntAct) [PMID 32814053]; ADCK1 (IntAct/BioGRID) [PMID 32707033]; ADRM1 (BioGRID) [PMID 27114451]; AGO1 (BioGRID) [PMID 19716330, 33961781].
HSP90AA1 interacts with AGO2 (IntAct/BioGRID) [PMID 14749716, 16357216, 19716330, 25681748]; AGO3 (IntAct/BioGRID) [PMID 19167051, 25036637, 26186194, 28514442, 33961781]; AGO4 (IntAct/BioGRID) [PMID 19167051]; AGR2 (BioGRID) [PMID 30575818]; AGT (BioGRID) [PMID 31273033]; AHCY (IntAct) [PMID 28877994]; AHCYL1 (BioGRID) [PMID 35831314]; AHR (DIP/BioGRID/HPRD) [PMID 8089152, 9083006, 9111057, 9390191, 10617682, 11013261 and 1 more]; AHSA1 (IntAct/BioGRID/HPRD) [PMID 12504007, 12604615, 19875381, 20159553, 20226818, 22315411 and 11 more]; AHSA2P (BioGRID/HPRD) [PMID 12504007]; AHSG (BioGRID) [PMID 31273033]; AICDA (IntAct/BioGRID) [PMID 22085931, 34983926]; AIMP2 (BioGRID/HPRD) [PMID 10913161, 35546148]; AIP (IntAct/BioGRID/HPRD) [PMID 9111057, 11013261, 19375531, 20661446, 21170051, 25036637]; AIPL1 (BioGRID) [PMID 18408180]; AKT1 (IntAct/DIP/BioGRID/HPRD) [PMID 10995457, 12176997, 12586360, 15843522, 16027165, 18292230 and 7 more]; AKT2 (BioGRID/HPRD) [PMID 11988487, 22939624]; AKT3 (IntAct/BioGRID) [PMID 25036637, 28514442, 33961781]; ALB (HPRD) [PMID 16212417]; ALDH1L1 (BioGRID) [PMID 29979702]; ALDOA (BioGRID) [PMID 16263121]; ALG2 (BioGRID) [PMID 16004603]; ALK (BioGRID) [PMID 22939624]; ALKBH8 (IntAct) [PMID 20308323]; ALPK1 (BioGRID) [PMID 22939624].
HSP90AA1 interacts with AMBRA1 (BioGRID) [PMID 25499913]; AMHR2 (IntAct/BioGRID) [PMID 22939624, 25036637, 33961781]; ANAPC2 (BioGRID) [PMID 22939624]; ANKK1 (IntAct/BioGRID) [PMID 32707033, 33961781]; ANKMY2 (IntAct/BioGRID) [PMID 28514442, 33961781]; ANKRD55 (BioGRID) [PMID 31620119]; ANP32B (HPRD) [PMID 16212417]; ANXA1 (IntAct) [PMID 15047060]; ANXA2 (IntAct) [PMID 15047060]; ANXA6 (IntAct) [PMID 15047060]; AP3D1 (IntAct) [PMID 25036637]; APAF1 (BioGRID) [PMID 10934467, 15001356]; APBB1 (HPRD) [PMID 16049941]; APEX2 (BioGRID) [PMID 35883419]; APOA1 (BioGRID) [PMID 31273033]; APOA4 (BioGRID) [PMID 31273033]; APOB (BioGRID/HPRD) [PMID 11333259, 31273033]; APOE (BioGRID) [PMID 31273033]; APP (IntAct/BioGRID/HPRD) [PMID 16049941, 17317785, 32814053]; AR (IntAct/DIP/BioGRID/HPRD) [PMID 1525041, 1540595, 15640154, 17353003, 17974989, 19706771 and 10 more]; ARAF (IntAct/BioGRID) [PMID 22939624, 25036637, 29777862, 31980649, 32707033]; AREL1 (BioGRID) [PMID 22939624]; ARHGAP24 (BioGRID) [PMID 36168627]; ARL10 (BioGRID) [PMID 35844135]; ARMC5 (BioGRID) [PMID 22939624, 35687106].
HSP90AA1 interacts with ARNT (BioGRID) [PMID 14764593]; ARRB1 (IntAct/BioGRID) [PMID 17620599]; ASB17 (BioGRID) [PMID 22939624]; ASB2 (BioGRID) [PMID 22939624]; ASB3 (BioGRID) [PMID 22939624]; ASB4 (BioGRID) [PMID 22939624]; ASB6 (BioGRID) [PMID 22939624]; ASGR1 (HPRD) [PMID 12167617]; ASH2L (BioGRID/HPRD) [PMID 12670868, 35831314]; ASXL1 (BioGRID) [PMID 36180891]; ASXL2 (BioGRID) [PMID 36180891]; ASXL3 (BioGRID) [PMID 36180891]; ATF1 (BioGRID) [PMID 25192599]; ATF2 (IntAct/BioGRID) [PMID 22304920]; ATF3 (BioGRID) [PMID 22939624]; ATG16L1 (BioGRID) [PMID 30196744, 35831314]; ATP1A1 (BioGRID) [PMID 35681168]; ATP5F1A (IntAct/BioGRID) [PMID 15047060, 26344197]; ATP5F1B (BioGRID) [PMID 26344197]; ATP5F1C (BioGRID) [PMID 31536960]; ATP5PB (BioGRID) [PMID 31536960]; ATR (BioGRID) [PMID 21566061]; ATXN3 (BioGRID) [PMID 27851749, 30455355]; AURKA (BioGRID) [PMID 17851643, 23443559]; AURKB (IntAct/BioGRID) [PMID 22939624, 23443559, 26186194, 28514442, 29568061, 32707033].
HSP90AA1 interacts with AURKC (IntAct/BioGRID) [PMID 22939624, 26186194, 28514442, 33961781]; AXL (IntAct/BioGRID) [PMID 22939624, 23629654, 31980649]; B2M (IntAct) [PMID 26439010]; BAG1 (BioGRID) [PMID 34428256]; BAG2 (IntAct/BioGRID) [PMID 19875381]; BAG3 (BioGRID) [PMID 23824909]; BAG4 (BioGRID) [PMID 14559896]; BAP1 (BioGRID) [PMID 35446349]; BBX (BioGRID) [PMID 22939624]; BCAP31 (BioGRID) [PMID 31536960]; BCAR1 (IntAct) [PMID 28007913]; BCKDK (IntAct/BioGRID) [PMID 32707033]; BCL2 (BioGRID) [PMID 20668552, 21543763]; BCL6 (BioGRID) [PMID 19966776, 30143009]; BCR (BioGRID) [PMID 16723087, 20675402, 21248063]; BECN1 (BioGRID) [PMID 21543763]; BGLT3 (BioGRID) [PMID 32347575]; BIRC5 (BIND/BioGRID/HPRD) [PMID 15894266]; BLK (IntAct/BioGRID) [PMID 22939624, 31980649, 32707033]; BLM (BioGRID) [PMID 19329795]; BMAL1 (BioGRID/HPRD) [PMID 9079689]; BMI1 (IntAct) [PMID 34316702]; BMPR1A (BioGRID) [PMID 22939624, 27684187]; BMX (IntAct/BioGRID) [PMID 22939624, 31980649]; BRAF (IntAct/BioGRID) [PMID 22939624, 27034005, 27684187, 28146421, 31980649].
HSP90AA1 interacts with BRCA1 (BioGRID) [PMID 24085845, 26831064]; BRCA2 (BioGRID) [PMID 35271311]; BRD4 (BioGRID) [PMID 31239290, 32416067]; BRD7 (BioGRID) [PMID 30940648]; BRF1 (BioGRID) [PMID 30413534]; BRMS1 (IntAct/BioGRID/HPRD) [PMID 16919237]; BSG (BioGRID) [PMID 28117675, 35043518]; BTBD1 (IntAct) [PMID 32814053]; BTF3 (BioGRID) [PMID 33644029]; BTG3 (IntAct) [PMID 35914814]; BTK (IntAct/BioGRID) [PMID 22939624, 28514442, 33961781]; BTRC (BioGRID) [PMID 22939624]; C1QBP (HPRD) [PMID 16212417]; C3 (BioGRID) [PMID 31273033]; C4A (BioGRID) [PMID 31273033]; C4BPA (BioGRID) [PMID 31273033]; CACTIN (BioGRID) [PMID 33961781]; CACYBP (IntAct/BioGRID) [PMID 19875381, 27249023]; CAD (BioGRID) [PMID 35831314]; CALCOCO2 (BioGRID) [PMID 33545068]; CALD1 (IntAct/BioGRID) [PMID 19875381]; CALM1 (BioGRID/HPRD) [PMID 7887964, 8486648]; CALM2 (BioGRID/HPRD) [PMID 7887964, 8486648]; CALM3 (BioGRID/HPRD) [PMID 7887964, 8486648]; CAMK1G (BioGRID) [PMID 22939624].
HSP90AA1 interacts with CAMK2A (IntAct/BioGRID) [PMID 22939624, 31980649, 32814053]; CAMK2B (BioGRID) [PMID 22939624]; CAMK2D (BioGRID) [PMID 22939624]; CAMK2G (BioGRID) [PMID 22939624]; CAMK4 (BioGRID) [PMID 22939624]; CAMKK1 (BioGRID) [PMID 22939624]; CAMKK2 (BioGRID) [PMID 22939624]; CAMKMT (BioGRID) [PMID 23349634]; CAMKV (IntAct/BioGRID) [PMID 22939624, 32707033]; CAND1 (IntAct/BioGRID) [PMID 21145461]; CANX (BioGRID) [PMID 26344197]; CAP1 (BioGRID) [PMID 22863883]; CAPZB (BioGRID) [PMID 35271311]; CAV1 (BioGRID) [PMID 17502619]; CCAR1 (BioGRID) [PMID 35831314]; CCAR2 (BioGRID) [PMID 35831314]; CCDC117 (IntAct/BioGRID) [PMID 19875381, 25036637, 28514442, 33961781]; CCDC32 (IntAct) [PMID 32814053]; CCDC6 (BioGRID) [PMID 22939624]; CCIN (BioGRID) [PMID 33961781]; CCND1 (BioGRID) [PMID 21654808]; CCNF (BioGRID) [PMID 36114006]; CCT2 (BioGRID) [PMID 23190606]; CD4 (IntAct/BioGRID) [PMID 15047060]; CDC25C (BioGRID) [PMID 17525741].
HSP90AA1 interacts with CDC34 (BioGRID) [PMID 29564676]; CDC37 (IntAct/BioGRID/HPRD) [PMID 9685350, 10409742, 11413142, 11864612, 12176997, 12930845 and 27 more]; CDC37L1 (IntAct/BioGRID/HPRD) [PMID 11413142, 15850399, 19875381, 25036637, 26496610, 33961781]; CDC5L (IntAct/BioGRID) [PMID 20467437]; CDC73 (BioGRID) [PMID 20305087, 27462432]; CDCA5 (BioGRID) [PMID 31010829]; CDH1 (IntAct/BioGRID/HPRD) [PMID 16212417]; CDK1 (BioGRID) [PMID 17525741]; CDK10 (IntAct/BioGRID) [PMID 32707033]; CDK11A (IntAct/BioGRID) [PMID 19875381, 28514442, 33961781]; CDK11B (BioGRID) [PMID 15344906, 22939624, 35271311]; CDK13 (IntAct/BioGRID) [PMID 25036637, 26186194, 28514442, 32707033, 33961781]; CDK14 (BioGRID) [PMID 22939624]; CDK15 (IntAct/BioGRID) [PMID 22939624, 25036637, 26186194, 28514442, 33961781]; CDK18 (BioGRID) [PMID 22939624, 26186194, 28514442, 33961781]; CDK2 (IntAct/BioGRID) [PMID 21319273, 23455922]; CDK20 (IntAct/BioGRID) [PMID 32707033]; CDK3 (IntAct/BioGRID) [PMID 22939624, 26186194, 28514442, 33961781]; CDK4 (IntAct/DIP/BioGRID) [PMID 8703009, 11867521, 16611982, 22315411, 22939624, 23455922 and 7 more]; CDK5 (IntAct/BioGRID) [PMID 23455922]; CDK5R1 (BioGRID) [PMID 20618441]; CDK6 (BioGRID) [PMID 22939624]; CDK7 (IntAct/BioGRID) [PMID 22939624, 26186194, 28514442, 33961781, 36042349]; CDK9 (IntAct/BioGRID) [PMID 20305087, 22939624, 23455922, 25036637, 26186194, 27684187 and 3 more]; CDKL2 (IntAct/BioGRID) [PMID 26186194, 28514442].
HSP90AA1 interacts with CDKL4 (IntAct/BioGRID) [PMID 26186194, 28514442, 33961781]; CDKN1A (BioGRID) [PMID 15664193]; CDKN2A (IntAct/BioGRID) [PMID 17955473]; CEBPE (BioGRID) [PMID 22939624]; CEP250 (BioGRID) [PMID 23443559]; CEP57 (BioGRID) [PMID 23443559]; CEP76 (BioGRID) [PMID 23443559]; CEP97 (IntAct/BioGRID) [PMID 19875381]; CERS2 (IntAct/BioGRID) [PMID 20195357]; CFB (BioGRID) [PMID 31273033]; CFLAR (BioGRID) [PMID 23256568]; CFTR (IntAct/BioGRID) [PMID 10982807, 17110338, 17272822, 18556464, 29924966, 36012204]; CHAT (BioGRID) [PMID 29311808]; CHD3 (BioGRID) [PMID 28977666]; CHEK1 (BioGRID/HPRD) [PMID 16330544, 21566061, 22939624]; CHMP4C (BioGRID) [PMID 31586073]; CHORDC1 (IntAct/BioGRID) [PMID 19875381, 23414517, 25036637, 26496610]; CHTF18 (BioGRID) [PMID 12930902]; CHUK (IntAct/DIP/BioGRID/HPRD) [PMID 11864612, 14743216, 19875381, 22384180, 33961781]; CIC (BioGRID) [PMID 29844126]; CILK1 (IntAct/BioGRID) [PMID 22939624, 25036637, 32707033]; CIT (BioGRID) [PMID 31586073]; CKS1B (BioGRID) [PMID 19786724]; CKS2 (BioGRID) [PMID 19786724]; CLK2 (IntAct/BioGRID) [PMID 22939624, 32707033].
HSP90AA1 interacts with CLK3 (IntAct/BioGRID) [PMID 22939624, 28514442, 32707033, 33961781]; CLU (IntAct/BioGRID) [PMID 31273033, 31413325]; CLUAP1 (BioGRID) [PMID 29615496]; CNOT6 (IntAct/BioGRID) [PMID 19875381]; COBLL1 (IntAct/BioGRID) [PMID 26496610]; COL12A1 (BioGRID) [PMID 31273033]; COPS3 (BioGRID) [PMID 16036220]; COPS5 (IntAct/BioGRID) [PMID 21145461]; COPS6 (IntAct/BioGRID) [PMID 21145461]; CORO6 (IntAct) [PMID 32814053]; CP (BioGRID) [PMID 31273033]; CRBN (BioGRID) [PMID 26990986, 33571422]; CRMP1 (IntAct) [PMID 32814053]; CRNKL1 (HPRD) [PMID 15189447]; CRY2 (BioGRID) [PMID 25756610]; CRYAB (HPRD) [PMID 16049941]; CSF1R (BioGRID) [PMID 22939624]; CSK (IntAct/BioGRID) [PMID 31980649]; CSNK1A1 (IntAct/BioGRID) [PMID 19875381, 22824801, 22939624, 29593330, 32707033]; CSNK1G2 (IntAct/BioGRID) [PMID 32707033]; CSNK2A1 (IntAct/BioGRID/HPRD) [PMID 7794926, 16335536, 19740745, 22113938, 22824801, 30855574 and 2 more]; CSNK2A2 (BioGRID/HPRD) [PMID 7794926, 35271311]; CSNK2B (BioGRID) [PMID 16335536]; CTBP1 (IntAct) [PMID 31041561]; CTNNA1 (HPRD) [PMID 16212417].
HSP90AA1 interacts with CTNNB1 (IntAct/BioGRID/HPRD) [PMID 16212417, 27684187, 31536960, 32814053]; CTTN (IntAct) [PMID 28877994]; CUL1 (IntAct/BioGRID) [PMID 21145461, 22939624]; CUL2 (IntAct/BioGRID) [PMID 21145461, 22939624]; CUL3 (IntAct/BioGRID) [PMID 21145461, 22939624, 35563538]; CUL4A (IntAct/BioGRID) [PMID 12481031, 21145461, 22939624]; CUL4B (IntAct/BioGRID) [PMID 21145461, 22939624]; CUL5 (IntAct/BioGRID) [PMID 19933325, 21145461]; CXXC1 (BioGRID) [PMID 22939624]; CYLD (BioGRID) [PMID 27591049]; CYTH1 (IntAct) [PMID 32814053]; DAP3 (BioGRID/HPRD) [PMID 10903152]; DAPK1 (BioGRID) [PMID 17324930]; DAPK3 (BioGRID) [PMID 22939624]; DARS1 (IntAct/HPRD) [PMID 10913161]; DCAF13 (BioGRID) [PMID 33961781]; DCD (BioGRID) [PMID 31273033]; DCK (BioGRID) [PMID 22850745]; DCLK2 (BioGRID) [PMID 22939624]; DCUN1D1 (IntAct/BioGRID) [PMID 21145461]; DDI2 (BioGRID) [PMID 27114451]; DDOST (BioGRID) [PMID 26344197]; DDR1 (BioGRID) [PMID 22939624]; DDR2 (IntAct/BioGRID) [PMID 22939624, 35384245]; DDRGK1 (BioGRID) [PMID 32807901].
HSP90AA1 interacts with DDX24 (BioGRID) [PMID 35864588]; DDX3X (IntAct) [PMID 15047060]; DDX46 (BioGRID) [PMID 35831314]; DDX5 (IntAct) [PMID 15047060]; DDX59 (BioGRID) [PMID 28561026]; DDX6 (IntAct) [PMID 26184334]; DDX60 (IntAct/BioGRID) [PMID 30833792]; DET1 (BioGRID) [PMID 22939624, 37689310]; DHRS2 (IntAct) [PMID 15047060]; DHX9 (IntAct) [PMID 26184334]; DIABLO (BioGRID) [PMID 35831314]; DICER1 (IntAct) [PMID 14749716]; DIRAS2 (BioGRID) [PMID 35173535]; DLX6 (BioGRID) [PMID 22939624]; DMPK (BioGRID) [PMID 22939624]; DMRTA1 (BioGRID) [PMID 22939624]; DNAAF9 (BioGRID) [PMID 22939624]; DNAJA1 (IntAct/BioGRID) [PMID 21360678]; DNAJA2 (IntAct/BioGRID) [PMID 21360678, 26344197]; DNAJA3 (BioGRID) [PMID 23698466]; DNAJB6 (BioGRID) [PMID 35271311]; DNAJC7 (BioGRID/HPRD) [PMID 12853476, 15189447, 18620420, 19875381, 20661446, 35053380 and 1 more]; DNM1 (HPRD) [PMID 16049941]; DOT1L (BioGRID) [PMID 35850772]; DSN1 (BioGRID) [PMID 20404110].
HSP90AA1 interacts with DTX3 (BioGRID) [PMID 33403043]; DTX4 (BioGRID) [PMID 22939624]; DYNC1H1 (IntAct/BioGRID) [PMID 19875381]; DYNC1I1 (BioGRID) [PMID 28718761]; DYNC1I2 (HPRD) [PMID 11751894]; DYRK1B (IntAct/BioGRID) [PMID 22939624, 32707033]; DYRK2 (BioGRID) [PMID 19287380, 22939624]; DYRK4 (IntAct/BioGRID) [PMID 22939624, 25036637, 32707033]; EDC3 (IntAct) [PMID 26184334]; EDEM1 (BioGRID) [PMID 32423001]; EDRF1 (IntAct/BioGRID) [PMID 19875381, 33961781]; EEF1A1 (BioGRID) [PMID 18172692]; EEF1AKMT3 (BioGRID) [PMID 23349634]; EEF1B2 (IntAct) [PMID 15047060]; EEF2 (BioGRID) [PMID 16263121]; EFTUD2 (IntAct/BioGRID) [PMID 19875381, 28515276]; EGFR (BIND/IntAct/BioGRID) [PMID 12006493, 12471035, 16024644, 16849543, 20029029, 23956138 and 5 more]; EGLN1 (BioGRID) [PMID 23413029, 24711448]; EIF2AK1 (IntAct/BioGRID/HPRD) [PMID 11036079, 22939624, 32707033]; EIF2AK2 (BioGRID/HPRD) [PMID 11447118, 22939624]; EIF2AK3 (BioGRID/HPRD) [PMID 12446770]; EIF2S1 (BioGRID) [PMID 12930845]; EIF3B (IntAct) [PMID 15047060]; EIF3C (IntAct) [PMID 15047060]; EIF3D (IntAct) [PMID 15047060].
HSP90AA1 interacts with EIF3E (IntAct) [PMID 15047060]; EIF3F (BioGRID) [PMID 31527668]; EIF3H (BioGRID) [PMID 16263121]; EIF3I (IntAct) [PMID 15047060]; EIF3K (IntAct) [PMID 15047060]; EIF3L (BioGRID) [PMID 35831314]; EIF3M (IntAct) [PMID 15047060]; EIF4A2 (IntAct) [PMID 15047060]; EIF4G1 (BioGRID) [PMID 35831314]; ENC1 (BioGRID) [PMID 22939624]; ENO1 (IntAct/BioGRID) [PMID 15047060, 31536960]; EPAS1 (BioGRID) [PMID 15319539, 34931765]; EPHA1 (BioGRID) [PMID 22939624]; EPHA2 (BioGRID) [PMID 22939624, 33961781]; EPHA3 (BioGRID) [PMID 31577226]; EPHA4 (BioGRID) [PMID 22939624]; EPHB1 (BioGRID) [PMID 22939624]; EPHB6 (IntAct/BioGRID) [PMID 22939624, 35384245]; EPRS1 (IntAct/BioGRID/HPRD) [PMID 10913161]; ERBB2 (BIND/IntAct/DIP/BioGRID/HPRD) [PMID 11071886, 12006493, 15643424, 16144943, 17239458, 18655187 and 12 more]; ERBB3 (IntAct/BioGRID) [PMID 22939624, 24189400]; ERBB4 (IntAct/BioGRID) [PMID 22939624, 24658140]; ERBIN (BioGRID) [PMID 25288731]; ERN1 (BioGRID/HPRD) [PMID 12446770]; ESR1 (BIND/BioGRID/HPRD) [PMID 9115298, 9151675, 9222609, 11911945, 12962497, 15538384 and 9 more].
HSP90AA1 interacts with ESR2 (BioGRID) [PMID 20353944, 35599350]; ESRRB (BioGRID) [PMID 24189400, 26517842]; EZH2 (BioGRID) [PMID 28914785, 36517590]; FAF1 (BioGRID) [PMID 28443643]; FAM162A (BioGRID/HPRD) [PMID 16698020]; FAM83H (IntAct/BioGRID) [PMID 19875381]; FANCA (BioGRID) [PMID 14499622, 30844655]; FANCC (BioGRID) [PMID 14499622]; FANCD2 (BioGRID) [PMID 31180492]; FARSB (IntAct) [PMID 15047060]; FASN (IntAct/BioGRID) [PMID 16263121, 21360678, 31273033, 31536960]; FASTK (BioGRID) [PMID 22939624]; FBH1 (BioGRID) [PMID 22939624]; FBL (HPRD) [PMID 14743216]; FBXL12 (BioGRID) [PMID 22939624]; FBXL13 (BioGRID) [PMID 22939624]; FBXL14 (BioGRID) [PMID 22939624]; FBXL15 (BioGRID) [PMID 22939624]; FBXL18 (BioGRID) [PMID 22939624]; FBXL2 (BioGRID) [PMID 22939624]; FBXL3 (BioGRID) [PMID 22939624]; FBXL6 (BioGRID) [PMID 31181401, 32576198, 33568778]; FBXL8 (BioGRID) [PMID 22939624]; FBXO10 (BioGRID) [PMID 22939624]; FBXO17 (BioGRID) [PMID 22939624].
HSP90AA1 interacts with FBXO24 (IntAct/BioGRID) [PMID 22939624, 25036637]; FBXO25 (IntAct/BioGRID) [PMID 22939624, 25036637]; FBXO27 (BioGRID) [PMID 22939624]; FBXO28 (BioGRID) [PMID 22939624]; FBXO3 (BioGRID) [PMID 22939624]; FBXO34 (BioGRID) [PMID 22939624, 36285453]; FBXO38 (BioGRID) [PMID 22939624]; FBXO4 (BioGRID) [PMID 22939624]; FBXO40 (BioGRID) [PMID 22939624]; FBXO6 (BioGRID) [PMID 22268729, 22939624, 35043518]; FBXO7 (BioGRID) [PMID 27503909]; FBXO9 (BioGRID) [PMID 22939624]; FBXW11 (BioGRID) [PMID 22939624]; FBXW2 (IntAct/BioGRID) [PMID 22939624, 25036637]; FBXW5 (BioGRID) [PMID 22939624]; FBXW7 (BioGRID) [PMID 22939624]; FBXW8 (BioGRID) [PMID 21946088]; FER (IntAct/BioGRID) [PMID 22939624, 32707033]; FES (BioGRID) [PMID 9222609, 22939624]; FGA (BioGRID) [PMID 31273033]; FGD5 (BioGRID) [PMID 33762435]; FGF11 (BioGRID) [PMID 28027390]; FGFR1 (IntAct/BioGRID) [PMID 18022941, 21745565, 22939624, 35384245]; FGFR3 (IntAct/BioGRID) [PMID 21487019, 22939624, 35384245]; FGFR4 (IntAct/BioGRID) [PMID 35384245].
HSP90AA1 interacts with FGR (IntAct/DIP/BioGRID) [PMID 8043579, 22939624, 31980649]; FKBP1A (BioGRID) [PMID 30382094]; FKBP4 (IntAct/BioGRID/HPRD) [PMID 10642522, 11583998, 11751894, 19875381, 20188096, 20661446 and 8 more]; FKBP5 (IntAct/BioGRID/HPRD) [PMID 9001212, 10642522, 12538866, 14743216, 19875381, 20048054 and 11 more]; FKBP6 (IntAct/BioGRID/HPRD) [PMID 19001379, 25036637]; FKBP8 (IntAct/BioGRID) [PMID 17024179, 17379601, 21360678, 35271311]; FKBPL (IntAct/BioGRID) [PMID 15664193, 23912458, 25036637]; FLCN (BioGRID) [PMID 27353360]; FLG2 (BioGRID) [PMID 31273033]; FLII (IntAct/BioGRID) [PMID 19875381]; FLNA (BioGRID) [PMID 16263121]; FLT3 (BioGRID) [PMID 18394702]; FLT4 (IntAct/BioGRID) [PMID 22939624, 35384245]; FN1 (BioGRID) [PMID 19738201, 31273033]; FNDC3A (BioGRID) [PMID 32963011]; FNIP1 (BioGRID) [PMID 17028174, 27353360]; FNIP2 (BioGRID) [PMID 27353360]; FOLR1 (BioGRID) [PMID 34185411]; FOXD4L6 (BioGRID) [PMID 22939624]; FOXM1 (BioGRID) [PMID 22939624]; FOXP2 (BioGRID) [PMID 22939624]; FRK (BioGRID) [PMID 22939624]; FUS (BioGRID) [PMID 25192599]; FYN (IntAct/BioGRID/HPRD) [PMID 16888650, 22939624, 28514442, 31980649, 32707033, 32814053 and 1 more]; FZR1 (BioGRID) [PMID 33306668].
HSP90AA1 interacts with G2E3 (BioGRID) [PMID 22939624]; G3BP1 (IntAct/BioGRID) [PMID 26184334, 26777405]; GABARAP (IntAct) [PMID 20562859]; GABARAPL1 (IntAct/BioGRID) [PMID 20562859, 22120110, 29149599]; GABARAPL2 (IntAct/BioGRID) [PMID 20562859, 29149599]; GABRA1 (BioGRID) [PMID 36030824]; GALE (BioGRID) [PMID 27684187]; GAN (BioGRID) [PMID 22939624, 26460568]; GAPDH (IntAct/BioGRID) [PMID 15047060, 16263121, 26344197]; GATA3 (IntAct) [PMID 26028330]; GATA4 (BioGRID) [PMID 35182466]; GBA1 (BioGRID) [PMID 22160715, 34644545]; GBP2 (IntAct/BioGRID) [PMID 28514442, 33961781]; GC (BioGRID) [PMID 31273033]; GFAP (HPRD) [PMID 16049941]; GIGYF2 (IntAct/BioGRID) [PMID 21360678]; GINS3 (BioGRID) [PMID 35831314]; GLDC (BioGRID) [PMID 34244482]; GLI1 (BioGRID) [PMID 31462707]; GNA12 (BioGRID/HPRD) [PMID 11598136, 12117999]; GNAI2 (IntAct/BioGRID) [PMID 15047060, 16263121]; GRB2 (BioGRID) [PMID 19380743]; GRK2 (IntAct/BioGRID) [PMID 23455922]; GRK4 (BioGRID) [PMID 22939624]; GRK5 (BioGRID) [PMID 22952844].
HSP90AA1 interacts with GRK6 (IntAct/BioGRID) [PMID 19996089, 22939624, 32707033]; GRK7 (IntAct/BioGRID) [PMID 22939624, 32707033, 33961781]; GRWD1 (BioGRID) [PMID 29991511]; GSDMD (BioGRID) [PMID 32597834]; GSK3A (IntAct/BioGRID) [PMID 22939624, 30824926]; GSK3B (IntAct/BioGRID) [PMID 19682504, 22824801, 30824926, 35831314]; GSN (BioGRID) [PMID 31273033]; GSTP1 (BioGRID) [PMID 31536960]; GTF2IRD2 (BioGRID) [PMID 22939624]; GUCY1A1 (HPRD) [PMID 17873020]; GUCY1A2 (BioGRID) [PMID 17873020]; GUCY1B1 (BioGRID/HPRD) [PMID 12676772]; GUCY2D (BioGRID) [PMID 33961781]; GZMA (IntAct/BioGRID) [PMID 18485875]; H2AX (IntAct/BioGRID) [PMID 20000738]; H2BC10 (IntAct) [PMID 15047060]; H2BC4 (IntAct) [PMID 15047060]; H2BC6 (IntAct) [PMID 15047060]; H2BC7 (IntAct) [PMID 15047060]; H2BC8 (IntAct) [PMID 15047060]; H3-4 (BioGRID) [PMID 20953179]; HADHA (BioGRID) [PMID 31536960]; HAX1 (BioGRID) [PMID 29139175, 29311840]; HCFC1 (BioGRID/HPRD) [PMID 12670868, 35831314]; HCK (IntAct/BioGRID) [PMID 22939624, 31980649, 32707033].
HSP90AA1 interacts with HDAC1 (BioGRID/HPRD) [PMID 12670868, 35831314]; HDAC2 (BioGRID/HPRD) [PMID 12670868, 30737378, 35831314]; HDAC4 (BioGRID) [PMID 27684187]; HDAC5 (BioGRID) [PMID 21081666]; HDAC6 (BioGRID) [PMID 15916966, 15937340, 17851643, 18591380, 19158084, 22367781 and 4 more]; HDAC8 (BioGRID) [PMID 16809764]; HECTD3 (BioGRID) [PMID 22939624]; HERC4 (BioGRID) [PMID 22939624]; HERC6 (BioGRID) [PMID 22939624]; HES1 (BioGRID) [PMID 18550849]; HEXIM1 (BioGRID/HPRD) [PMID 12670868, 29845934]; HIF1A (BIND/IntAct/BioGRID/HPRD) [PMID 9079689, 14726529, 14764593, 15147973, 15319539, 16507982 and 15 more]; HIF3A (BioGRID) [PMID 15319539]; HIPK4 (IntAct/BioGRID) [PMID 22939624, 32707033]; HK2 (IntAct/BioGRID) [PMID 26496610]; HLA-A (IntAct) [PMID 26439010]; HLA-DRA (BioGRID) [PMID 20458337]; HLA-DRB1 (BioGRID) [PMID 20458337]; HLA-DRB3 (BioGRID) [PMID 20458337]; HLA-DRB4 (BioGRID) [PMID 20458337]; HLA-DRB5 (BioGRID) [PMID 20458337]; HMGA1 (BioGRID) [PMID 22939624]; HMGB1 (BioGRID) [PMID 36585612]; HNRNPA1 (IntAct/BioGRID) [PMID 15047060, 22939629]; HNRNPA2B1 (IntAct) [PMID 15047060].
HSP90AA1 interacts with HNRNPAB (BioGRID) [PMID 33717650]; HNRNPD (IntAct/BioGRID) [PMID 15047060, 22128174]; HNRNPH1 (IntAct) [PMID 15047060]; HNRNPK (BioGRID) [PMID 31536960]; HOPX (BioGRID) [PMID 22824801, 24556685, 33571422]; HP (BioGRID) [PMID 31273033]; HP1BP3 (IntAct/BioGRID) [PMID 22939624, 25036637]; HPCAL1 (BioGRID) [PMID 11707406]; HPR (BioGRID) [PMID 31273033]; HPX (BioGRID) [PMID 31273033]; HRNR (BioGRID) [PMID 31273033]; HSF1 (BioGRID/HPRD) [PMID 9222609, 11583998, 12621024, 16278218, 18599869, 20885985 and 3 more]; HSFY1 (IntAct) [PMID 32814053]; HSFY2 (IntAct) [PMID 32814053]; HSP90AA5P (BioGRID) [PMID 22939629, 33961781]; HSP90AB1 (IntAct/BioGRID/HPRD) [PMID 14743216, 15047060, 19875381, 20353823, 21360678, 22863883 and 8 more]; HSP90AB2P (BioGRID) [PMID 22939629]; HSP90AB3P (BioGRID) [PMID 22939629, 33961781]; HSP90AB4P (BioGRID) [PMID 33961781]; HSP90B1 (BioGRID) [PMID 35271311, 35831314]; HSPA1A (IntAct/BioGRID/HPRD) [PMID 9261129, 11413142, 11912194, 12093808, 12670868, 12853476 and 8 more]; HSPA1B (IntAct/BioGRID/HPRD) [PMID 9261129, 11413142, 11912194, 12093808, 12670868, 12853476 and 8 more]; HSPA1L (BioGRID) [PMID 19875381]; HSPA2 (BioGRID) [PMID 19875381]; HSPA4 (IntAct/BioGRID/HPRD) [PMID 10409742, 16083881, 16314389, 17873020, 18408180, 18620420 and 9 more].
HSP90AA1 interacts with HSPA5 (BioGRID/HPRD) [PMID 16212417, 19875381, 35831314]; HSPA6 (BioGRID) [PMID 19875381]; HSPA7 (BioGRID) [PMID 11413142, 12093808, 12853476, 16263121, 19875381, 21360678 and 2 more]; HSPA8 (IntAct/BioGRID/HPRD) [PMID 9269769, 12670868, 15047060, 16049941, 19875381, 20039095 and 7 more]; HSPA9 (BioGRID/HPRD) [PMID 16212417, 19875381]; HSPB1 (IntAct/BioGRID) [PMID 25277244, 27187154]; HSPD1 (IntAct/DIP/HPRD) [PMID 8776728, 15047060, 16212417]; HSPE1 (BioGRID) [PMID 26344197]; HSPG2 (BioGRID) [PMID 31273033]; HSPH1 (BioGRID) [PMID 16263121]; HTT (BioGRID) [PMID 26025364, 29093475]; HUWE1 (BioGRID) [PMID 25147182]; IARS2 (BioGRID) [PMID 16263121]; IFI16 (BioGRID) [PMID 31665637]; IFI35 (BIND) [PMID 15643424]; IFIT1 (IntAct/BioGRID) [PMID 21642987]; IFT88 (IntAct) [PMID 27173435]; IGF1R (BioGRID) [PMID 22939624, 27684187]; IGF2BP3 (BioGRID) [PMID 35031058]; IKBKB (IntAct/DIP/BioGRID/HPRD) [PMID 11864612, 14743216, 19786027, 35831314]; IKBKE (IntAct/DIP/BioGRID/HPRD) [PMID 14743216, 22939624]; IKBKG (IntAct/DIP/BioGRID/HPRD) [PMID 11864612, 14743216, 19875381, 26496610, 33961781]; IKZF1 (BioGRID) [PMID 33439458, 35583604]; IKZF3 (BioGRID) [PMID 35583604]; IL1B (BioGRID) [PMID 32597834].
HSP90AA1 interacts with ILF3 (BioGRID) [PMID 22751105]; ILK (IntAct/BioGRID) [PMID 22939624, 32707033, 35831314]; IMPDH1 (IntAct) [PMID 14638689]; INSRR (IntAct/BioGRID) [PMID 22939624, 33961781, 35384245]; IP6K2 (IntAct/DIP/BioGRID) [PMID 18195352]; IQCB1 (IntAct/BioGRID) [PMID 21565611]; IRAK1 (IntAct/BioGRID/HPRD) [PMID 15647277, 32707033]; IRAK2 (BioGRID) [PMID 22939624]; IRAK3 (BioGRID) [PMID 22939624]; IRF1 (BioGRID) [PMID 23729439]; IRF2 (BioGRID) [PMID 22939624]; IRF3 (BioGRID) [PMID 16394098, 20628368, 29743370]; IRS4 (IntAct/BioGRID/HPRD) [PMID 11912194, 21360678]; ISG15 (BioGRID) [PMID 16009940, 33024031]; ISX (BioGRID) [PMID 22939624]; ITFG1 (BioGRID) [PMID 25437307]; ITGB1BP2 (IntAct/BioGRID) [PMID 23414517]; ITIH1 (BioGRID) [PMID 31273033]; ITK (IntAct/BioGRID) [PMID 22939624, 32707033, 33961781]; JAK1 (BioGRID) [PMID 22939624]; JAK2 (BioGRID) [PMID 20353823]; JAK3 (IntAct/BioGRID) [PMID 32707033]; JUN (IntAct/BioGRID) [PMID 20195357, 20936779, 25609649]; JUP (BioGRID) [PMID 27684187, 31273033]; KAT5 (IntAct/BioGRID) [PMID 22939624, 32814053].
HSP90AA1 interacts with KAT6A (BioGRID) [PMID 36180891]; KATNA1 (BioGRID) [PMID 23904609]; KBTBD4 (BioGRID) [PMID 22939624]; KBTBD7 (BioGRID) [PMID 22939624]; KCNA5 (BioGRID) [PMID 22939624]; KCNA6 (BioGRID) [PMID 22939624]; KCND3 (BioGRID) [PMID 29259226]; KCNG1 (BioGRID) [PMID 22939624]; KCNH2 (BioGRID) [PMID 12775586, 17569659, 23963841, 29259226]; KCNQ4 (BioGRID) [PMID 23431407]; KCNS3 (BioGRID) [PMID 22939624]; KCTD8 (BioGRID) [PMID 22939624]; KCTD9 (BioGRID) [PMID 36055981]; KDR (BioGRID/HPRD) [PMID 12820653, 15247219]; KEAP1 (BioGRID) [PMID 26517842, 35088844]; KIAA1549 (BioGRID) [PMID 22939624, 27034005, 27684187, 28146421, 31980649]; KLHL1 (IntAct/BioGRID) [PMID 22939624, 25036637]; KLHL10 (BioGRID) [PMID 22939624]; KLHL13 (BioGRID) [PMID 22939624]; KLHL14 (BioGRID) [PMID 22939624]; KLHL15 (BioGRID) [PMID 22939624]; KLHL22 (BioGRID) [PMID 22939624]; KLHL23 (BioGRID) [PMID 22939624]; KLHL25 (BioGRID) [PMID 22939624]; KLHL26 (BioGRID) [PMID 22939624].
HSP90AA1 interacts with KLHL29 (BioGRID) [PMID 22939624]; KLHL32 (BioGRID) [PMID 22939624]; KLHL34 (BioGRID) [PMID 22939624]; KLHL36 (BioGRID) [PMID 22939624]; KLHL38 (IntAct/BioGRID) [PMID 22939624, 25036637]; KLHL6 (BioGRID) [PMID 22939624]; KPNB1 (IntAct) [PMID 15047060]; KRAS (BioGRID) [PMID 27684187]; KRT1 (HPRD) [PMID 16212417]; KRT17 (BioGRID) [PMID 29859926]; KRT18 (HPRD) [PMID 16212417]; KRT8 (HPRD) [PMID 16212417]; KRT9 (HPRD) [PMID 16212417]; KSR1 (BioGRID/HPRD) [PMID 10409742, 22939624]; KSR2 (IntAct/BioGRID) [PMID 22939624, 25036637, 32707033]; KTN1 (BioGRID) [PMID 35831314]; L1TD1 (IntAct) [PMID 25702638]; LARP4B (BioGRID) [PMID 22939624]; LARP7 (BioGRID) [PMID 29845934]; LARS1 (HPRD) [PMID 10913161]; LAT (BioGRID) [PMID 33571422]; LATS2 (IntAct/BioGRID) [PMID 32707033]; LCK (IntAct/DIP/BioGRID/HPRD) [PMID 8043579, 15047060, 16888650, 22939624, 31980649, 36490346]; LDHA (BioGRID) [PMID 16263121]; LGALS3BP (BioGRID) [PMID 22939624, 23443559, 31273033].
HSP90AA1 interacts with LGALS8 (BioGRID) [PMID 34225486]; LGALS9 (BioGRID) [PMID 31995728]; LHPP (BioGRID) [PMID 33948363]; LIMK1 (BioGRID) [PMID 22939624]; LIMK2 (IntAct/BioGRID) [PMID 22939624, 32707033]; LINC01554 (BioGRID) [PMID 30809309]; LMAN1 (BioGRID) [PMID 22939629]; LMNA (HPRD) [PMID 16212417]; LNX1 (BioGRID) [PMID 22939624]; LONP1 (BioGRID) [PMID 36269765]; LOXL2 (BioGRID) [PMID 31273033]; LRP1 (IntAct/BioGRID) [PMID 20558745, 31273033]; LRPPRC (IntAct/BioGRID) [PMID 15047060, 31536960]; LRRK1 (IntAct/BioGRID) [PMID 29519959, 32707033]; LRRK2 (IntAct/BioGRID) [PMID 16321986, 17400507, 18367605, 19536328, 19826009, 20642453 and 7 more]; LRSAM1 (BioGRID) [PMID 22939624]; LSM1 (BIND/IntAct/BioGRID/HPRD) [PMID 15231747]; LSM12 (IntAct) [PMID 26184334]; LSM14A (IntAct) [PMID 26184334]; LSM14B (IntAct) [PMID 26184334]; LSM2 (IntAct) [PMID 26184334]; LYN (IntAct/BioGRID) [PMID 22939624, 27742708, 31980649]; MAD2L2 (BioGRID) [PMID 30154076]; MAFG (BioGRID) [PMID 22939624]; MAGED2 (BioGRID) [PMID 22863883].
HSP90AA1 interacts with MAP1B (BioGRID) [PMID 35777956]; MAP1LC3A (IntAct) [PMID 20562859]; MAP1LC3B (BioGRID) [PMID 29149599]; MAP2K1 (BioGRID/HPRD) [PMID 10409742, 27684187]; MAP2K2 (IntAct/BioGRID/HPRD) [PMID 10409742, 31980649, 33961781]; MAP2K3 (BioGRID) [PMID 27684187]; MAP2K5 (IntAct/BioGRID) [PMID 22939624, 31980649, 32707033]; MAP2K7 (IntAct/BioGRID) [PMID 22939624, 32707033]; MAP3K1 (IntAct/DIP) [PMID 14743216]; MAP3K10 (IntAct/BioGRID) [PMID 32707033]; MAP3K11 (BioGRID) [PMID 15001580, 24912674]; MAP3K12 (BioGRID) [PMID 22939624]; MAP3K14 (IntAct/DIP/BioGRID/HPRD) [PMID 14743216, 17563756, 22939624, 30833792, 31980649, 32707033]; MAP3K15 (BioGRID) [PMID 22939624]; MAP3K2 (BioGRID) [PMID 22939624]; MAP3K21 (IntAct/BioGRID) [PMID 32707033]; MAP3K3 (IntAct/DIP/BioGRID/HPRD) [PMID 14743216, 19560753]; MAP3K5 (BioGRID/HPRD) [PMID 16049941, 22939624]; MAP3K6 (BioGRID) [PMID 22939624]; MAP3K7 (IntAct/DIP/BioGRID/HPRD) [PMID 14743216, 19026643, 32707033, 35831314]; MAP3K8 (IntAct/BioGRID) [PMID 14743216, 22939624, 25036637]; MAP3K9 (IntAct/BioGRID) [PMID 22939624, 32707033]; MAP4K1 (IntAct/BioGRID) [PMID 22939624, 31980649, 32707033]; MAP4K2 (BioGRID) [PMID 22939624]; MAP4K4 (BioGRID) [PMID 22939624].
HSP90AA1 interacts with MAPK1 (HPRD) [PMID 11748628]; MAPK13 (IntAct/BioGRID) [PMID 32707033]; MAPK14 (IntAct/BioGRID) [PMID 31980649]; MAPK15 (IntAct/BioGRID) [PMID 22939624, 32707033]; MAPK3 (IntAct/BioGRID) [PMID 31980649]; MAPK4 (IntAct/BioGRID) [PMID 22939624, 32707033]; MAPK7 (BioGRID) [PMID 22939624]; MAPK8 (BioGRID) [PMID 17891170]; MAPKAPK2 (HPRD) [PMID 16278218]; MAPT (IntAct/BioGRID) [PMID 20071522, 25864199, 26269332, 27254664, 27495389, 30382094 and 2 more]; MARCHF5 (BioGRID) [PMID 34747980]; MARCHF9 (BioGRID) [PMID 22939624]; MARCKS (BioGRID) [PMID 22939629]; MARK2 (BioGRID) [PMID 35831314]; MARS1 (IntAct/HPRD) [PMID 10913161]; MAST1 (BioGRID) [PMID 31449053]; MAST2 (BioGRID) [PMID 22939624]; MATK (BioGRID) [PMID 22939624]; MAX (BioGRID) [PMID 22939624]; MBP (HPRD) [PMID 16049941]; MCF2 (BioGRID) [PMID 17178836]; MCM2 (BioGRID) [PMID 25963833]; MCM3 (BioGRID) [PMID 22863883]; MCM5 (BioGRID) [PMID 22863883, 25963833]; MCM7 (IntAct) [PMID 23764002].